response to dsRNA (GO:0043331)
Homo sapiens, miEAA, GO Annotations indirect mature

microRNAs (161):
hsa-let-7a-5p, hsa-let-7b-5p, hsa-let-7c-5p, hsa-let-7d-5p, hsa-let-7e-5p, hsa-let-7f-2-3p, hsa-let-7f-5p, hsa-let-7g-5p, hsa-let-7i-5p, hsa-miR-101-5p, hsa-miR-106a-5p, hsa-miR-106b-5p, hsa-miR-1185-1-3p, hsa-miR-1185-2-3p, hsa-miR-124-3p, hsa-miR-1244, hsa-miR-1255b-2-3p, hsa-miR-125b-5p, hsa-miR-1284, hsa-miR-1294, hsa-miR-1297, hsa-miR-1298-5p, hsa-miR-137-3p, hsa-miR-146a-5p, hsa-miR-146b-5p,
hsa-miR-1537-3p, hsa-miR-15b-3p, hsa-miR-17-5p, hsa-miR-181a-5p, hsa-miR-181b-5p, hsa-miR-181c-5p, hsa-miR-181d-5p, hsa-miR-186-5p, hsa-miR-18a-3p, hsa-miR-190a-3p, hsa-miR-193a-3p, hsa-miR-193b-3p, hsa-miR-197-3p, hsa-miR-200b-3p, hsa-miR-200c-3p, hsa-miR-202-3p, hsa-miR-208a-3p, hsa-miR-208b-3p, hsa-miR-20a-5p, hsa-miR-20b-5p, hsa-miR-21-5p, hsa-miR-2116-5p, hsa-miR-22-5p, hsa-miR-223-5p, hsa-miR-25-3p,
hsa-miR-26a-5p, hsa-miR-26b-5p, hsa-miR-27a-3p, hsa-miR-27b-3p, hsa-miR-297, hsa-miR-29a-5p, hsa-miR-3129-3p, hsa-miR-3163, hsa-miR-3169, hsa-miR-3185, hsa-miR-32-5p, hsa-miR-323a-3p, hsa-miR-331-3p, hsa-miR-335-3p, hsa-miR-3609, hsa-miR-3617-5p, hsa-miR-363-3p, hsa-miR-3646, hsa-miR-3651, hsa-miR-365a-3p, hsa-miR-365b-3p, hsa-miR-3662, hsa-miR-367-3p, hsa-miR-3684, hsa-miR-3688-3p,
hsa-miR-379-3p, hsa-miR-380-3p, hsa-miR-3924, hsa-miR-411-3p, hsa-miR-429, hsa-miR-4307, hsa-miR-4316, hsa-miR-4432, hsa-miR-4458, hsa-miR-4465, hsa-miR-448, hsa-miR-4495, hsa-miR-4500, hsa-miR-4509, hsa-miR-4517, hsa-miR-4528, hsa-miR-4677-5p, hsa-miR-4699-3p, hsa-miR-4714-3p, hsa-miR-4716-5p, hsa-miR-4738-3p, hsa-miR-4744, hsa-miR-4775, hsa-miR-4777-5p, hsa-miR-4795-3p,
hsa-miR-4796-3p, hsa-miR-488-5p, hsa-miR-499a-5p, hsa-miR-5011-5p, hsa-miR-511-3p, hsa-miR-518d-5p, hsa-miR-518e-5p, hsa-miR-518f-5p, hsa-miR-519a-5p, hsa-miR-519b-5p, hsa-miR-519c-5p, hsa-miR-519d-3p, hsa-miR-520c-5p, hsa-miR-522-5p, hsa-miR-523-5p, hsa-miR-526a-5p, hsa-miR-526b-3p, hsa-miR-548ag, hsa-miR-548ah-5p, hsa-miR-548ai, hsa-miR-548ba, hsa-miR-548c-3p, hsa-miR-548e-5p, hsa-miR-552-5p, hsa-miR-5580-3p,
hsa-miR-5583-3p, hsa-miR-5583-5p, hsa-miR-5591-3p, hsa-miR-568, hsa-miR-5683, hsa-miR-5692a, hsa-miR-5697, hsa-miR-570-3p, hsa-miR-570-5p, hsa-miR-5700, hsa-miR-576-3p, hsa-miR-577, hsa-miR-587, hsa-miR-589-5p, hsa-miR-590-3p, hsa-miR-6074, hsa-miR-6083, hsa-miR-622, hsa-miR-624-3p, hsa-miR-641, hsa-miR-643, hsa-miR-6502-3p, hsa-miR-660-5p, hsa-miR-6750-3p, hsa-miR-7153-5p,
hsa-miR-758-3p, hsa-miR-8076, hsa-miR-8084, hsa-miR-8087, hsa-miR-888-5p, hsa-miR-892b, hsa-miR-92a-3p, hsa-miR-92b-3p, hsa-miR-93-5p, hsa-miR-934, hsa-miR-98-5p
